# restrictive dermopathy

Organism: Danio rerio
Source: Alliance of Genome Resources disease annotations
Evidence codes: IEA electronic annotation

A skin disease characterized by thin, tightly adherent translucent skin with erosions at flexure sites, superficial vessels, typical facial dysmorphism, and generalized joint ankylosis. Prenatal signs may include intrauterine growth retardation, reduced fetal movements, polyhydramnios, and premature rupture of the membranes. Most infants die within the first week of life.

Associated genes (4):
- fsta (follistatin a): implicated via orthology, IEA based on Fst (Mmu)
- fstb (follistatin b): implicated via orthology, IEA based on Fst (Mmu)
- slc27a4 (solute carrier family 27 member 4): implicated via orthology, IEA based on Slc27a4 (Mmu)
- zmpste24 (zinc metallopeptidase, STE24 homolog): implicated via orthology, IEA based on STE24 (Sce), ZMPSTE24 (Hsa)

Further genes annotated to more specific terms (1):
- lmna (lamin A)

Identifier: DOID:0060762
Synonyms: fetal hypokinesia sequence due to restrictive dermopathy; hyperkeratosis-contracture syndrome; infantile restrictive dermopathy; lethal restrictive dermopathy; lethal tight skin contracture syndrome; tight skin contracture syndrome
Parent terms: is a Skin Abnormalities; is a Laminopathies; is a Contracture
Child terms with annotated genes: restrictive dermopathy 1 (1); restrictive dermopathy 2 (1)
